Phosphoribosylpyrophosphate Synthetase Superactivity
Homo sapiens, DisGeNET, all sources

UMLS: C1970827
Class: Disease or Syndrome

Score 0.3 or more (1):
PRPS1

Score below 0.1, mostly text-mined (5):
ADA, ADK, ADSL, PNP, NT5C2
